TFAP4
Homo sapiens, miEAA, NPInter mature

microRNAs (83):
- hsa-miR-650
- hsa-miR-3202
- hsa-miR-7-1-3p
- hsa-miR-3133
- hsa-miR-548l
- hsa-miR-497-3p
- hsa-miR-548c-3p
- hsa-miR-631
- hsa-miR-4286
- hsa-miR-520h
- hsa-miR-424-5p
- hsa-miR-124-3p
- hsa-miR-548k
- hsa-miR-520b-3p
- hsa-miR-4301
- hsa-miR-633
- hsa-miR-200c-3p
- hsa-miR-506-3p
- hsa-miR-155-3p
- hsa-miR-520d-3p
- hsa-miR-548b-3p
- hsa-miR-520f-3p
- hsa-miR-548w
- hsa-miR-3065-3p
- hsa-miR-4306
- hsa-miR-372-3p
- hsa-miR-16-1-3p
- hsa-miR-888-3p
- hsa-miR-4271
- hsa-miR-302d-3p
- hsa-miR-15a-3p
- hsa-miR-942-5p
- hsa-miR-302b-3p
- hsa-miR-4644
- hsa-miR-5195-3p
- hsa-miR-616-3p
- hsa-miR-769-3p
- hsa-miR-15b-5p
- hsa-miR-371a-3p
- hsa-miR-302c-3p
- hsa-miR-330-3p
- hsa-miR-548n
- hsa-miR-374b-3p
- hsa-miR-524-3p
- hsa-miR-4254
- hsa-miR-1827
- hsa-miR-1224-3p
- hsa-miR-103a-2-5p
- hsa-miR-548d-3p
- hsa-miR-548h-5p
- hsa-miR-361-3p
- hsa-miR-665
- hsa-miR-424-3p
- hsa-miR-296-3p
- hsa-miR-3179
- hsa-miR-185-3p
- hsa-miR-520e-3p
- hsa-miR-6835-3p
- hsa-miR-186-3p
- hsa-miR-520c-3p
- hsa-miR-520g-3p
- hsa-miR-15b-3p
- hsa-miR-339-5p
- hsa-miR-373-3p
- hsa-miR-195-3p
- hsa-miR-2110
- hsa-miR-548x-3p
- hsa-miR-302e
- hsa-miR-374a-3p
- hsa-miR-503-3p
- hsa-miR-1295a
- hsa-miR-7-2-3p
- hsa-miR-520a-3p
- hsa-miR-550a-3p
- hsa-miR-302a-3p
- hsa-miR-629-3p
- hsa-miR-1251-5p
- hsa-miR-2355-5p
- hsa-miR-369-3p
- hsa-miR-3190-5p
- hsa-miR-564
- hsa-miR-495-3p
- hsa-miR-1298-5p
